regulation of actin cytoskeleton organization (GO:0032956)
Mus musculus, miEAA, GO Annotations indirect mature

microRNAs (125):
- mmu-let-7b-5p
- mmu-miR-1187
- mmu-miR-1192
- mmu-miR-1194
- mmu-miR-1198-5p
- mmu-miR-124-3p
- mmu-miR-129-5p
- mmu-miR-130b-3p
- mmu-miR-132-3p
- mmu-miR-133a-3p
- mmu-miR-136-5p
- mmu-miR-141-3p
- mmu-miR-142a-3p
- mmu-miR-145a-5p
- mmu-miR-148a-3p
- mmu-miR-148b-3p
- mmu-miR-149-5p
- mmu-miR-150-5p
- mmu-miR-152-3p
- mmu-miR-153-3p
- mmu-miR-155-5p
- mmu-miR-15a-5p
- mmu-miR-17-5p
- mmu-miR-181a-5p
- mmu-miR-181b-5p
- mmu-miR-183-5p
- mmu-miR-185-5p
- mmu-miR-188-5p
- mmu-miR-1894-5p
- mmu-miR-190a-5p
- mmu-miR-194-5p
- mmu-miR-1958
- mmu-miR-1960
- mmu-miR-199a-5p
- mmu-miR-19b-3p
- mmu-miR-200a-3p
- mmu-miR-204-5p
- mmu-miR-211-5p
- mmu-miR-212-3p
- mmu-miR-212-5p
- mmu-miR-2136
- mmu-miR-223-3p
- mmu-miR-23a-3p
- mmu-miR-23b-3p
- mmu-miR-24-3p
- mmu-miR-26a-5p
- mmu-miR-297a-5p
- mmu-miR-297b-3p
- mmu-miR-29a-3p
- mmu-miR-29b-1-5p
- mmu-miR-29b-2-5p
- mmu-miR-301b-3p
- mmu-miR-3059-5p
- mmu-miR-30e-5p
- mmu-miR-31-5p
- mmu-miR-3102-5p
- mmu-miR-320-3p
- mmu-miR-324-3p
- mmu-miR-329-3p
- mmu-miR-335-3p
- mmu-miR-340-5p
- mmu-miR-342-3p
- mmu-miR-344d-3p
- mmu-miR-344e-3p
- mmu-miR-345-3p
- mmu-miR-3473a
- mmu-miR-34b-5p
- mmu-miR-362-3p
- mmu-miR-362-5p
- mmu-miR-370-3p
- mmu-miR-377-3p
- mmu-miR-409-3p
- mmu-miR-410-3p
- mmu-miR-425-5p
- mmu-miR-448-3p
- mmu-miR-466a-3p
- mmu-miR-466a-5p
- mmu-miR-466b-3p
- mmu-miR-466b-5p
- mmu-miR-466c-3p
- mmu-miR-466c-5p
- mmu-miR-466d-3p
- mmu-miR-466d-5p
- mmu-miR-466e-3p
- mmu-miR-466e-5p
- mmu-miR-466f-3p
- mmu-miR-466h-3p
- mmu-miR-466i-3p
- mmu-miR-466i-5p
- mmu-miR-466k
- mmu-miR-466l-5p
- mmu-miR-466m-3p
- mmu-miR-466o-3p
- mmu-miR-466o-5p
- mmu-miR-466p-3p
- mmu-miR-466p-5p
- mmu-miR-466q
- mmu-miR-467f
- mmu-miR-467g
- mmu-miR-494-3p
- mmu-miR-495-3p
- mmu-miR-5098
- mmu-miR-5101
- mmu-miR-511-3p
- mmu-miR-5127
- mmu-miR-541-5p
- mmu-miR-543-3p
- mmu-miR-568
- mmu-miR-582-5p
- mmu-miR-590-3p
- mmu-miR-666-3p
- mmu-miR-669b-5p
- mmu-miR-669c-3p
- mmu-miR-669f-3p
- mmu-miR-669i
- mmu-miR-669j
- mmu-miR-677-5p
- mmu-miR-741-3p
- mmu-miR-743b-5p
- mmu-miR-744-5p
- mmu-miR-762
- mmu-miR-7b-5p
- mmu-miR-882
- mmu-miR-9-5p
- mmu-miR-99b-5p
